Organism: Homo sapiens
Source: Rat Genome Database disease ontology annotations
Evidence codes: IAGP association of genotype and phenotype

Genes annotated directly (1):
- B4GALNT2 (beta-1,4-N-acetyl-galactosaminyltransferase 2 (SID blood group)): IAGP from ClinVar; IAGP from OMIM

Disease: Sd(a) POLYAGGLUTINATION SYNDROME
This condition is a result of a patient with low Sid antigen (Sd(a+) strength being transfused with blood of high Sid antigen strength (Sd(a++). Most people have weak anti-Sd(a) antibodies in their serum, which is usually of no clinical importance, but red cell agglutination and a transfusion reaction can occur if the donor blood has cells showing strong Sd(a++) expression.
Identifier: DOID:9001500
Synonyms: Sd(a-) PHENOTYPE; SDPS
Parent terms: is a syndrome; is a Transfusion Reaction; is a polyagglutination
